GOTO
Homo sapiens, Harmonizome dataset Sanger Dependency Map Cancer Cell Line Proteomics

Link: https://cellmodelpassports.sanger.ac.uk/passports/SIDM00544
Set type: cell line
Association: gene-cell line associations by differential expression of genes across cell lines
Measurement: protein expression by mass spectrometry

Higher abundance (100):
PTPRJ, PCBP4, XPO5, TP53I3, HSPG2, ATAD2B, DUSP12, RBM8A, PRRC2A, PPP1R14A, HPDL, BDH2, PPIE, SKIC8, PEX19, NELFA, FLAD1, NASP, PIKFYVE, IST1, GTF3C3, IRAK2, SNX27, SMNDC1, VLDLR,
CAPS, PHAX, GATAD2B, HNRNPA0, UBE2C, KIF2C, PRCC, TES, GTF3C1, PSMG2, NGRN, EIF2B3, KPNA7, GEMIN5, SF3A3, RPRD2, VTA1, DNAJC2, TRMT1, FAM168A, TARS2, AKR1A1, VAPA, COBLL1, ASF1A,
SKP1, IRGQ, PDCL, CTPS1, LUC7L, RPAP1, SLC4A1AP, SNIP1, GNL2, HSPA14, SEPHS1, SHC1, ANP32E, MBD3, EML4, NOL12, UROD, KIF20A, UBE2O, DYNLT1, LSM2, PABPC3, RPRD1B, HSPA4, NECAB2,
EXOSC8, NDRG3, WDR13, NKAP, PFAS, SF3A1, DDX42, ASS1, LSM6, PPT1, EIF2B4, IGF2BP1, MATN2, ZNF687, CEP44, RBM4, PRPF3, TUBB2B, RFX1, TCERG1, PABPC4, DDX46, GABPA, CDK5, TBCC

Lower abundance (98):
- COG1 (component of oligomeric golgi complex 1)
- RBM38 (RNA binding motif protein 38)
- IFI44 (interferon induced protein 44)
- STXBP3 (syntaxin binding protein 3)
- TAX1BP3 (Tax1 binding protein 3)
- SVIP (small VCP interacting protein)
- DAGLB (diacylglycerol lipase beta)
- ATRN (attractin)
- CBR4 (carbonyl reductase 4)
- SLC25A5 (solute carrier family 25 member 5)
- HEBP1 (heme binding protein 1)
- NPTX1 (neuronal pentraxin 1)
- COG8 (component of oligomeric golgi complex 8)
- LGALS3 (galectin 3)
- RPS27L (ribosomal protein S27 like)
- H2AC3P (H2A clustered histone 3, pseudogene)
- TCN2 (transcobalamin 2)
- CDYL (chromodomain Y like)
- YBEY (ybeY metalloendoribonuclease)
- ANXA2 (annexin A2)
- MED14 (mediator complex subunit 14)
- ZNF248 (zinc finger protein 248)
- LGMN (legumain)
- GDF15 (growth differentiation factor 15)
- IDH3G (isocitrate dehydrogenase (NAD(+)) 3 non-catalytic subunit gamma)
- TJP1 (tight junction protein 1)
- FKBP11 (FKBP prolyl isomerase 11)
- IDH3A (isocitrate dehydrogenase (NAD(+)) 3 catalytic subunit alpha)
- GOLPH3L (golgi phosphoprotein 3 like)
- ARHGEF12 (Rho guanine nucleotide exchange factor 12)
- PLK1 (polo like kinase 1)
- NCEH1 (neutral cholesterol ester hydrolase 1)
- PEX1 (peroxisomal biogenesis factor 1)
- FMNL3 (formin like 3)
- NUP210 (nucleoporin 210)
- STIM1 (stromal interaction molecule 1)
- MET (MET proto-oncogene, receptor tyrosine kinase)
- BPHL (biphenyl hydrolase like)
- TDP1 (tyrosyl-DNA phosphodiesterase 1)
- BCKDK (branched chain keto acid dehydrogenase kinase)
- SPATA20 (spermatogenesis associated 20)
- PPP1R9A (protein phosphatase 1 regulatory subunit 9A)
- UBN2 (ubinuclein 2)
- FAM177A1 (family with sequence similarity 177 member A1)
- PPIC (peptidylprolyl isomerase C)
- MOCS2 (molybdenum cofactor synthesis 2)
- MAVS (mitochondrial antiviral signaling protein)
- NYAP1 (neuronal tyrosine phosphorylated phosphoinositide-3-kinase adaptor 1)
- PEX14 (peroxisomal biogenesis factor 14)
- SDK2 (sidekick cell adhesion molecule 2)
- UBN1 (ubinuclein 1)
- KIAA1217 (KIAA1217)
- DERL1 (derlin 1)
- ADGRG1 (adhesion G protein-coupled receptor G1)
- IDH3B (isocitrate dehydrogenase (NAD(+)) 3 non-catalytic subunit beta)
- ANXA11 (annexin A11)
- THEM6 (thioesterase superfamily member 6)
- PTGES2 (prostaglandin E synthase 2)
- KRT80 (keratin 80)
- EPPK1 (epiplakin 1)
- CAPZB (capping actin protein of muscle Z-line subunit beta)
- PRKCD (protein kinase C delta)
- USP16 (ubiquitin specific peptidase 16)
- AK2 (adenylate kinase 2)
- COG3 (component of oligomeric golgi complex 3)
- TOM1L2 (target of myb1 like 2 membrane trafficking protein)
- RXRB (retinoid X receptor beta)
- ATP2C1 (ATPase secretory pathway Ca2+ transporting 1)
- TRIM26 (tripartite motif containing 26)
- UGT1A6 (UDP glucuronosyltransferase family 1 member A6)
- SPPL2A (signal peptide peptidase like 2A)
- SRSF4 (serine and arginine rich splicing factor 4)
- ABHD12 (abhydrolase domain containing 12, lysophospholipase)
- ITCH (itchy E3 ubiquitin protein ligase)
- FAM174A (family with sequence similarity 174 member A)
- EPB41L1 (erythrocyte membrane protein band 4.1 like 1)
- STX4 (syntaxin 4)
- TOR1B (torsin family 1 member B)
- OPA3 (outer mitochondrial membrane lipid metabolism regulator OPA3)
- AK3 (adenylate kinase 3)
- PTPRK (protein tyrosine phosphatase receptor type K)
- GDAP2 (ganglioside induced differentiation associated protein 2)
- SFXN4 (sideroflexin 4)
- APP (amyloid beta precursor protein)
- LRRC8A (leucine rich repeat containing 8 VRAC subunit A)
- TOMM6 (translocase of outer mitochondrial membrane 6)
- MMAB (metabolism of cobalamin associated B)
- CREG1 (cellular repressor of E1A stimulated genes 1)
- MICB (MHC class I polypeptide-related sequence B)
- FAM114A1 (family with sequence similarity 114 member A1)
- RDH14 (retinol dehydrogenase 14)
- RPUSD3 (RNA pseudouridine synthase D3)
- NDRG1 (N-myc downstream regulated 1)
- CHMP4A (charged multivesicular body protein 4A)
- INTS1 (integrator complex subunit 1)
- TIMM10B (translocase of inner mitochondrial membrane 10B)
- EEF2K (eukaryotic elongation factor 2 kinase)
- WDR11 (WD repeat domain 11)
